Organism: Rattus norvegicus
Source: NCI-Nature Pathway Interaction Database, Enrichment Map gene sets
Note: members projected from human orthologs

Genes (18):
- Abcc1 (ATP binding cassette subfamily C member 1)
- Gnai1 (G protein subunit alpha i1)
- Gnai2 (G protein subunit alpha i2)
- Gnai3 (G protein subunit alpha i3)
- Gnao1 (G protein subunit alpha o1)
- Gnaz (G protein subunit alpha z)
- Mapk1 (mitogen activated protein kinase 1)
- Mapk3 (mitogen activated protein kinase 3)
- Pdgfb (platelet derived growth factor subunit B)
- Pdgfrb (platelet derived growth factor receptor beta)
- Plcb2 (phospholipase C, beta 2)
- Plcg1 (phospholipase C, gamma 1)
- Ptgs2 (prostaglandin-endoperoxide synthase 2)
- Rac1 (Rac family small GTPase 1)
- Rhoa (ras homolog family member A)
- S1pr1 (sphingosine-1-phosphate receptor 1)
- Sphk1 (sphingosine kinase 1)
- Vegfa (vascular endothelial growth factor A)

Pathway: S1P1 pathway
